MP_ABNORMAL_THROMBOPOIESIS
Mus musculus, MSigDB 2026.2.Mm, Mammalian Phenotype Ontology

abnormal development of the non-nucleated cells of the blood (platelets, thrombocytes) involved in blood coagulation

Exact source: MP:0000228

Members (12):
Myh9, C1galt1, Il6st, Pik3c2a, Gata1, Npm1, Bnip3l, Stim1, S1pr4, Pgm3, Tpm4, Wdr1
